DMRT3 (Homo sapiens): relations recorded in curated interaction databases

DMRT3 interacts with AKAP8L (IntAct/BioGRID) [PMID 32296183]; ASPG (IntAct/BioGRID) [PMID 32296183]; ATN1 (IntAct/BioGRID) [PMID 32296183]; ATP6V0D1 (IntAct/BioGRID) [PMID 32296183]; CCNDBP1 (IntAct/BioGRID) [PMID 25416956]; CFAP68 (IntAct/BioGRID) [PMID 32296183]; CYSRT1 (IntAct/BioGRID) [PMID 32296183]; FHL3 (IntAct/BioGRID) [PMID 32296183]; FHL5 (IntAct/BioGRID) [PMID 32296183]; FOXN1 (IntAct/BioGRID) [PMID 32296183]; FRS3 (IntAct/BioGRID) [PMID 32296183]; GPSM1 (IntAct/BioGRID) [PMID 32296183]; GRN (IntAct/BioGRID) [PMID 32296183]; HSF2BP (IntAct/BioGRID) [PMID 32296183]; INCA1 (IntAct/BioGRID) [PMID 25416956, 32296183]; KHDRBS3 (IntAct/BioGRID) [PMID 25416956]; KPRP (IntAct/BioGRID) [PMID 32296183]; KRT31 (IntAct/BioGRID) [PMID 25416956, 32296183]; KRT34 (IntAct/BioGRID) [PMID 32296183]; KRT35 (IntAct/BioGRID) [PMID 32296183]; KRT36 (IntAct/BioGRID) [PMID 32296183]; KRT38 (IntAct/BioGRID) [PMID 32296183]; KRT40 (IntAct/BioGRID) [PMID 25416956, 32296183]; KRTAP1-1 (IntAct/BioGRID) [PMID 32296183]; KRTAP1-3 (IntAct/BioGRID) [PMID 32296183].
DMRT3 interacts with KRTAP1-5 (IntAct/BioGRID) [PMID 32296183]; KRTAP10-3 (BioGRID) [PMID 25416956]; KRTAP10-7 (IntAct/BioGRID) [PMID 25416956]; KRTAP10-8 (IntAct/BioGRID) [PMID 25416956, 32296183]; KRTAP10-9 (IntAct/BioGRID) [PMID 25416956, 32296183]; KRTAP19-5 (IntAct/BioGRID) [PMID 32296183]; KRTAP2-3 (BioGRID) [PMID 32296183]; KRTAP2-4 (IntAct/BioGRID) [PMID 32296183]; KRTAP3-1 (IntAct/BioGRID) [PMID 32296183]; KRTAP3-3 (IntAct/BioGRID) [PMID 32296183]; KRTAP5-7 (IntAct/BioGRID) [PMID 32296183]; KRTAP5-9 (IntAct/BioGRID) [PMID 25416956]; KRTAP6-2 (IntAct/BioGRID) [PMID 32296183]; KRTAP6-3 (BioGRID) [PMID 32296183]; KRTAP9-2 (IntAct/BioGRID) [PMID 32296183]; KRTAP9-3 (IntAct/BioGRID) [PMID 32296183]; LASP1 (IntAct/BioGRID) [PMID 32296183]; LMO2 (IntAct/BioGRID) [PMID 32296183]; MDFI (IntAct/BioGRID) [PMID 25416956, 32296183]; MEOX2 (BioGRID) [PMID 32296183]; MGAT5B (BioGRID) [PMID 25416956, 32296183]; MID2 (IntAct/BioGRID) [PMID 25416956, 32296183]; MTUS2 (IntAct/BioGRID) [PMID 25416956, 32296183]; MYOZ3 (IntAct/BioGRID) [PMID 32296183]; NBPF19 (BioGRID) [PMID 32296183].
DMRT3 interacts with NFKBID (IntAct/BioGRID) [PMID 32296183]; NHLRC4 (IntAct/BioGRID) [PMID 32296183]; NOTCH2NLA (IntAct/BioGRID) [PMID 25416956, 32296183]; NOTCH2NLC (IntAct) [PMID 32296183]; OIP5 (IntAct/BioGRID) [PMID 32296183]; PFDN5 (IntAct/BioGRID) [PMID 32296183]; PLEKHF2 (IntAct/BioGRID) [PMID 32296183]; PLSCR1 (IntAct/BioGRID) [PMID 25416956]; PRDM14 (IntAct/BioGRID) [PMID 32296183]; PRR20A (BioGRID) [PMID 32296183]; PRR20B (BioGRID) [PMID 32296183]; PRR20C (BioGRID) [PMID 32296183]; PRR20D (IntAct/BioGRID) [PMID 32296183]; PRR20E (BioGRID) [PMID 32296183]; PSMA3 (IntAct/BioGRID) [PMID 25416956]; PSME3 (IntAct/BioGRID) [PMID 32296183]; RBPMS (IntAct/BioGRID) [PMID 25416956]; REL (IntAct/BioGRID) [PMID 25416956, 32296183]; RFX6 (IntAct/BioGRID) [PMID 32296183]; RUSC1 (IntAct/BioGRID) [PMID 32296183]; SAT1 (IntAct/BioGRID) [PMID 25416956, 32296183]; SPAG8 (IntAct/BioGRID) [PMID 32296183]; TCF4 (IntAct/BioGRID) [PMID 25416956]; TFAP2A (IntAct) [PMID 24835590]; TLE5 (IntAct/BioGRID) [PMID 32296183].
DMRT3 interacts with TRAF1 (IntAct/BioGRID) [PMID 25416956]; TRIM23 (IntAct/BioGRID) [PMID 25416956]; TRIM27 (IntAct/BioGRID) [PMID 25416956, 32296183]; TRIP6 (IntAct/BioGRID) [PMID 25416956]; TSC1 (IntAct/BioGRID) [PMID 32296183]; TTC19 (IntAct/BioGRID) [PMID 32296183]; UBASH3B (IntAct/BioGRID) [PMID 25416956]; USP54 (IntAct/BioGRID) [PMID 32296183]; WWOX (IntAct/BioGRID) [PMID 32296183]; YPEL3 (BioGRID) [PMID 32296183]; ZFY (IntAct/BioGRID) [PMID 32296183]; ZMYND12 (IntAct/BioGRID) [PMID 32296183]; ZNF438 (IntAct/BioGRID) [PMID 32296183].